Organism: Homo sapiens
Source: DISEASES (Jensen lab), knowledge channel; confidence from 1 to 5

Genes annotated directly (2):
- SAA1 (serum amyloid A1): confidence 3, AmyCo
- SAA2 (serum amyloid A2): confidence 3, AmyCo

Term: chronic recurrent multifocal osteomyelitis
An osteomyelitis characterized by multiple foci of painful swelling of bones, mainly in the metaphyses of the long bones, in addition to the pelvis, the shoulder girdle and the spine.
Identifier: DOID:0060645
Synonyms: chronic multifocal osteomyelitis; chronic osteomyelitis; CMO; CRMO
Parent terms: is a spinal disease; is a osteomyelitis
